Organism: Bos taurus
Source: Gene Ontology annotations
Aspect: biological process
Evidence codes: IEA electronic annotation

Genes annotated directly (1):
- ACER1: involved in, IEA

Further genes annotated to more specific terms (1):
- INSRR (insulin receptor related receptor)

GO term: response to alkaline pH
Any process that results in a change in state or activity of a cell or an organism (in terms of movement, secretion, enzyme production, gene expression, etc.) as a result of a pH stimulus with pH > 7. pH is a measure of the acidity or basicity of an aqueous solution.
Identifier: GO:0010446
Synonyms: response to basic pH
Parent terms: is a response to pH
Child terms with annotated genes: cellular response to alkaline pH (1)
